Organism: Macaca mulatta
Source: Gene Ontology annotations
Aspect: biological process
Evidence codes: IEA electronic annotation

Genes annotated directly (1):
- BLOC1S6 (biogenesis of lysosomal organelles complex 1 subunit 6): involved in, IEA

GO term: positive regulation of pigment cell differentiation
Any process that activates or increases the frequency, rate or extent of pigment cell differentiation.
Identifier: GO:0050942
Synonyms: up regulation of pigment cell differentiation; up-regulation of pigment cell differentiation; upregulation of pigment cell differentiation
Parent terms: is a positive regulation of cell differentiation; is a positive regulation of developmental pigmentation; is a regulation of pigment cell differentiation
Regulates: positively regulates pigment cell differentiation
